chondrocyte hypertrophy
Gallus gallus, Gene Ontology annotations

The growth of a chondrocyte, where growth contributes to the progression of the chondrocyte over time.

Identifier: GO:0003415
Parent terms: is a developmental cell growth; part of chondrocyte development
Child terms with annotated genes: growth plate cartilage chondrocyte growth (4)
Aspect: biological process
Evidence codes: IEA electronic annotation; IEP expression pattern

Genes annotated directly (2):
- EXFABP (extracellular fatty acid-binding protein): involved in, IEP PMID:1737754
- SOX9 (SRY-box 9): involved in, IEA

Further genes annotated to more specific terms (3):
- SHH (sonic hedgehog)
- CTDSPL2 (CTD small phosphatase like 2)
- A0A8V0ZYL9
